Organism: Homo sapiens
Source: GTRD 20.06 (part 4 of 14)
Method: at least one ChIP-seq meta-cluster of the factor in the promoter, -1000 to +100 bp from the transcription start site

Bound genes, continued:
DNAI7, DNAJA1, DNAJA2, DNAJA2-DT, DNAJA3, DNAJA4, DNAJA4-DT, DNAJB1, DNAJB11, DNAJB12, DNAJB13, DNAJB14, DNAJB2, DNAJB3, DNAJB4, DNAJB5, DNAJB5-DT, DNAJB6, DNAJB7, DNAJB8, DNAJB8-AS1, DNAJB9, DNAJC1, DNAJC10, DNAJC11,
DNAJC12, DNAJC13, DNAJC14, DNAJC16, DNAJC17, DNAJC18, DNAJC19, DNAJC2, DNAJC21, DNAJC22, DNAJC24, DNAJC25, DNAJC25-GNG10, DNAJC27, DNAJC27-AS1, DNAJC28, DNAJC3, DNAJC3-DT, DNAJC30, DNAJC4, DNAJC5, DNAJC5G, DNAJC6, DNAJC7, DNAJC8,
DNAJC9, DNAJC9-AS1, DNAL1, DNAL4, DNALI1, DNASE1, DNASE1L1, DNASE1L2, DNASE1L3, DNASE2, DNASE2B, DND1, DNER, DNHD1, DNLZ, DNM1, DNM1L, DNM1P46, DNM1P47, DNM1P49, DNM2, DNM3, DNMBP, DNMBP-AS1, DNMT1,
DNMT3A, DNMT3B, DNPEP, DNPEP-AS1, DNPH1, DNTT, DNTTIP1, DNTTIP2, DOC2A, DOC2B, DOCK1, DOCK10, DOCK11, DOCK11P1, DOCK2, DOCK3, DOCK4, DOCK5, DOCK6, DOCK7, DOCK7-DT, DOCK8, DOCK9, DOHH, DOK1,
DOK2, DOK3, DOK4, DOK5, DOK6, DOK7, DOLK, DOLPP1, DONSON, DOP1A, DOP1B, DORIP1, DOT1L, DOT1L-AS1, DPAGT1, DPCD, DPEP1, DPEP2, DPEP2NB, DPEP3, DPF1, DPF2, DPF3, DPH1, DPH2,
DPH3, DPH3P2, DPH5, DPH5-DT, DPH6, DPH6-DT, DPH7, DPM1, DPM2, DPM3, DPP10, DPP10-AS1, DPP3, DPP3P2, DPP4, DPP6, DPP7, DPP8, DPP9, DPP9-AS1, DPPA3, DPPA3P9, DPPA4, DPPA4P2, DPPA5,
DPRXP3, DPY19L1, DPY19L2, DPY19L2P1, DPY19L2P2, DPY19L2P3, DPY19L2P4, DPY19L2P5, DPY19L3, DPY19L3-DT, DPY19L4, DPY19L4P2, DPY30, DPYD, DPYD-AS2, DPYS, DPYSL2, DPYSL3, DPYSL4, DPYSL5, DQX1, DR1, DRAM1, DRAM2, DRAP1,
DRAXIN, DRC1, DRC10, DRC11, DRC11L, DRC12, DRC2, DRC3, DRC4, DRC5, DRC7, DRC8, DRC9, DRD1, DRD2, DRD3, DRD4, DRD5, DRG1, DRG2, DRGX, DROSHA, DSC1, DSC2, DSC3,
DSCAM, DSCAML1, DSCC1, DSCR4, DSCR8, DSCR9, DSE, DSEL, DSEL-AS1, DSG1-AS1, DSG2, DSN1, DSP, DSP-AS1, DSPP, DST, DSTN, DSTNP2, DSTNP3, DSTYK, DTD1, DTD1-AS1, DTD2, DTHD1, DTL,
DTNA, DTNB, DTNBP1, DTWD1, DTWD1P1, DTWD2, DTX1, DTX2, DTX2P1-UPK3BP1-PMS2P11, DTX3, DTX3L, DTX4, DTYMK, DUBR, DUOX1, DUOX2, DUOXA1, DUS1L, DUS2, DUS3L, DUS4L, DUSP1, DUSP10, DUSP11, DUSP12,
DUSP13B, DUSP14, DUSP15, DUSP16, DUSP18, DUSP19, DUSP2, DUSP22, DUSP23, DUSP26, DUSP28, DUSP3, DUSP4, DUSP5, DUSP6, DUSP7, DUSP8, DUSP9, DUT, DUT-AS1, DUTP6, DUTP7, DUX4L16, DUX4L17, DUX4L18,
DUX4L19, DUX4L26, DUX4L27, DUX4L32, DUX4L34, DUX4L37, DUX4L45, DUX4L47, DVL1, DVL2, DVL3, DXO, DYDC1, DYDC2, DYM, DYM-AS1, DYNAP, DYNC1H1, DYNC1I1, DYNC1I2, DYNC1I2P1, DYNC1LI1, DYNC1LI2, DYNC1LI2-DT, DYNC2H1,
DYNC2I1, DYNC2I2, DYNC2LI1, DYNLL1, DYNLL2, DYNLL2-DT, DYNLRB1, DYNLRB2, DYNLT1, DYNLT2, DYNLT2B, DYNLT3, DYNLT4, DYNLT5, DYRK1A, DYRK1B, DYRK2, DYRK3, DYRK3-AS1, DYRK4, DYSF, DZANK1, DZIP1, DZIP1L, DZIP3,
E2F1, E2F2, E2F3, E2F3-IT1, E2F4, E2F5, E2F6, E2F7, E2F8, E4F1, EAF1, EAF2, EAPP, EARS2, EBAG9, EBAG9P1, EBF1, EBF2, EBF3, EBF4, EBI3, EBLN1, EBLN3P, EBNA1BP2, EBP,
EBPL, ECD, ECE1, ECE1-AS1, ECE2, ECEL1, ECEL1P2, ECH1, ECHDC1, ECHDC2, ECHDC3, ECHS1, ECI1, ECI2, ECI2-DT, ECM1, ECM2, ECPAS, ECRG4, ECSCR, ECSIT, ECT2, ECT2L, EDA, EDA2R,
EDARADD, EDC3, EDC4, EDDM13, EDEM1, EDEM2, EDEM3, EDF1, EDIL3, EDIL3-DT, EDN1, EDN2, EDN3, EDNRA, EDNRB, EDRF1, EDRF1-AS1, EDRF1-DT, EEA1, EED, EEF1A1, EEF1A1P10, EEF1A1P16, EEF1A1P2, EEF1A1P20,
EEF1A1P21, EEF1A1P23, EEF1A1P24, EEF1A1P31, EEF1A1P36, EEF1A1P45, EEF1A2, EEF1AKMT1, EEF1AKMT2, EEF1AKMT3, EEF1B2, EEF1B2P5, EEF1D, EEF1DP6, EEF1DP7, EEF1E1, EEF1G, EEF1GP3, EEF2, EEF2K, EEF2KMT, EEFSEC, EEIG1, EEIG2, EEPD1,
EFCAB10, EFCAB11, EFCAB12, EFCAB13, EFCAB14, EFCAB14-AS1, EFCAB3, EFCAB5, EFCAB6, EFCAB6-DT, EFCAB7, EFCAB8, EFCC1, EFEMP1, EFEMP2, EFHB, EFHC1, EFHC2, EFHD1, EFHD2, EFL1, EFNA1, EFNA2, EFNA3, EFNA4,
EFNA4-EFNA3, EFNA5, EFNB1, EFNB2, EFNB3, EFR3A, EFR3B, EFS, EFTUD2, EGF, EGFL6, EGFL7, EGFL8, EGFLAM, EGFLAM-AS2, EGFLAM-AS5, EGFR, EGFR-AS1, EGILA, EGLN1, EGLN2, EGLN3, EGOT, EGR1, EGR2,
EGR3, EGR4, EHBP1, EHBP1-AS1, EHBP1L1, EHD1, EHD2, EHD3, EHD4, EHF, EHHADH, EHMT1, EHMT2, EHMT2-AS1, EI24, EI24P1, EI24P6, EID1, EID2, EID2B, EID3, EIF1, EIF1AD, EIF1AX, EIF1AY,
EIF1B, EIF1P4, EIF1P5, EIF2A, EIF2AK1, EIF2AK1P1, EIF2AK2, EIF2AK3, EIF2AK3-DT, EIF2AK4, EIF2AP1, EIF2AP3, EIF2AP4, EIF2B1, EIF2B2, EIF2B3, EIF2B4, EIF2B5, EIF2D, EIF2S1, EIF2S2, EIF2S3, EIF2S3B, EIF3A, EIF3B,
EIF3D, EIF3E, EIF3F, EIF3FP2, EIF3FP3, EIF3G, EIF3H, EIF3I, EIF3J, EIF3J-DT, EIF3K, EIF3KP1, EIF3L, EIF3LP2, EIF3M, EIF4A1, EIF4A2, EIF4A3, EIF4B, EIF4E, EIF4E1B, EIF4E2, EIF4E3, EIF4EBP1, EIF4EBP2,
EIF4EBP3, EIF4ENIF1, EIF4G1, EIF4G2, EIF4G3, EIF4H, EIF5, EIF5A, EIF5A2, EIF5AP2, EIF5B, EIF6, EIPR1, ELAC1, ELAC2, ELANE, ELAPOR1, ELAPOR2, ELAVL1, ELAVL2, ELAVL3, ELAVL4, ELF1, ELF2, ELF3,
ELF4, ELF5, ELFN1-AS1, ELFN2, ELK1, ELK1P1, ELK3, ELK4, ELL, ELL2, ELL2P2, ELL2P3, ELL3, ELMO1, ELMO1-AS1, ELMO2, ELMO3, ELMOD1, ELMOD2, ELMOD3, ELN, ELN-AS1, ELOA, ELOA-AS1, ELOA2,
ELOAP1, ELOB, ELOBP1, ELOBP2, ELOBP4, ELOC, ELOCP23, ELOCP31, ELOF1, ELOVL1, ELOVL2, ELOVL2-AS1, ELOVL3, ELOVL4, ELOVL5, ELOVL6, ELOVL7, ELP1, ELP2, ELP3, ELP4, ELP5, ELP6, ELSPBP1, EMB,
EMBP1, EMC1, EMC1-AS1, EMC10, EMC2, EMC3, EMC4, EMC6, EMC7, EMC8, EMC9, EMCN, EMD, EME1, EME2, EMG1, EMG1-1, EMID1, EMILIN1, EMILIN2, EMILIN3, EML1, EML2, EML2-AS1, EML3,
EML4, EML4-AS1, EML5, EML6, EMP1, EMP2, EMP3, EMSY, EMSY-DT, EMX1, EMX2, EMX2OS, EN1, EN2, EN2-DT, ENAH, ENAM, ENC1, ENDOD1, ENDOG, ENDOU, ENDOV, ENG, ENGASE, ENHO,
ENKD1, ENKUR, ENO1, ENO1-AS1, ENO1P1, ENO1P3, ENO2, ENO3, ENO4, ENOPH1, ENOSF1, ENOX1, ENOX2, ENPEP, ENPP1, ENPP2, ENPP3, ENPP4, ENPP5, ENPP6, ENPP7, ENPP7P14, ENPP7P7, ENSA, ENSG00000004866,
ENSG00000063587, ENSG00000064489, ENSG00000073905, ENSG00000093100, ENSG00000100101, ENSG00000101883, ENSG00000103200, ENSG00000103472, ENSG00000105694, ENSG00000105793, ENSG00000105889, ENSG00000105988, ENSG00000106540, ENSG00000108516, ENSG00000111671, ENSG00000111780, ENSG00000111850, ENSG00000112541, ENSG00000115239, ENSG00000116652, ENSG00000116957, ENSG00000118976, ENSG00000119812, ENSG00000120341, ENSG00000120709,
ENSG00000122043, ENSG00000122872, ENSG00000123009, ENSG00000124224, ENSG00000124593, ENSG00000125385, ENSG00000125514, ENSG00000125695, ENSG00000125899, ENSG00000126861, ENSG00000128438, ENSG00000128692, ENSG00000130703, ENSG00000132204, ENSG00000132832, ENSG00000133808, ENSG00000133961, ENSG00000136315, ENSG00000137843, ENSG00000139323, ENSG00000140650, ENSG00000141858, ENSG00000141979, ENSG00000142539, ENSG00000144455,
ENSG00000144785, ENSG00000145075, ENSG00000145391, ENSG00000145979, ENSG00000146147, ENSG00000146521, ENSG00000148362, ENSG00000149557, ENSG00000150526, ENSG00000151067, ENSG00000151327, ENSG00000151611, ENSG00000152926, ENSG00000154874, ENSG00000155070, ENSG00000156273, ENSG00000157021, ENSG00000157306, ENSG00000158169, ENSG00000158482, ENSG00000158747, ENSG00000159216, ENSG00000159239, ENSG00000159247, ENSG00000159712,
ENSG00000162685, ENSG00000162840, ENSG00000163156, ENSG00000163602, ENSG00000164053, ENSG00000164393, ENSG00000164616, ENSG00000165121, ENSG00000166104, ENSG00000166272, ENSG00000166748, ENSG00000166848, ENSG00000166984, ENSG00000167459, ENSG00000167774, ENSG00000167807, ENSG00000168852, ENSG00000169075, ENSG00000169084, ENSG00000169093, ENSG00000169253, ENSG00000170647, ENSG00000170688, ENSG00000170919, ENSG00000171570,
ENSG00000171714, ENSG00000172014, ENSG00000172186, ENSG00000172746, ENSG00000172971, ENSG00000172974, ENSG00000173366, ENSG00000173867, ENSG00000174028, ENSG00000174403, ENSG00000174678, ENSG00000174840, ENSG00000174977, ENSG00000175170, ENSG00000175730, ENSG00000175779, ENSG00000175841, ENSG00000176007, ENSG00000176043, ENSG00000176124, ENSG00000176222, ENSG00000176243, ENSG00000176343, ENSG00000176659, ENSG00000176700,
ENSG00000176882, ENSG00000176912, ENSG00000176933, ENSG00000176998, ENSG00000177173, ENSG00000177337, ENSG00000177418, ENSG00000177447, ENSG00000177738, ENSG00000177776, ENSG00000177822, ENSG00000177855, ENSG00000178130, ENSG00000178146, ENSG00000178458, ENSG00000178636, ENSG00000178654, ENSG00000178660, ENSG00000178734, ENSG00000178836, ENSG00000178882, ENSG00000179038, ENSG00000179082, ENSG00000179101, ENSG00000179141,
ENSG00000179277, ENSG00000179342, ENSG00000179362, ENSG00000179420, ENSG00000179967, ENSG00000179997, ENSG00000180015, ENSG00000180019, ENSG00000180071, ENSG00000180105, ENSG00000180189, ENSG00000180385, ENSG00000180389, ENSG00000180610, ENSG00000180867, ENSG00000181097, ENSG00000181101, ENSG00000181135, ENSG00000181222, ENSG00000181227, ENSG00000181511, ENSG00000181741, ENSG00000181819, ENSG00000182000, ENSG00000182057,
ENSG00000182109, ENSG00000182257, ENSG00000182347, ENSG00000182351, ENSG00000182621, ENSG00000182625, ENSG00000182814, ENSG00000182912, ENSG00000182921, ENSG00000183055, ENSG00000183122, ENSG00000183308, ENSG00000183514, ENSG00000183586, ENSG00000183674, ENSG00000183929, ENSG00000184012, ENSG00000184068, ENSG00000184220, ENSG00000184303, ENSG00000184414, ENSG00000185041, ENSG00000185168, ENSG00000185221, ENSG00000185607,
ENSG00000185960, ENSG00000186047, ENSG00000186076, ENSG00000186152, ENSG00000186184, ENSG00000186301, ENSG00000186369, ENSG00000186448, ENSG00000186493, ENSG00000186543, ENSG00000186743, ENSG00000186854, ENSG00000186940, ENSG00000187534, ENSG00000187695, ENSG00000187762, ENSG00000187812, ENSG00000187999, ENSG00000188002, ENSG00000188086, ENSG00000188185, ENSG00000188223, ENSG00000188280, ENSG00000188365, ENSG00000188459,
ENSG00000188460, ENSG00000188646, ENSG00000188707, ENSG00000188801, ENSG00000188828, ENSG00000188850, ENSG00000188985, ENSG00000189002, ENSG00000196096, ENSG00000196205, ENSG00000196266, ENSG00000196295, ENSG00000196301, ENSG00000196433, ENSG00000196593, ENSG00000196605, ENSG00000196656, ENSG00000196741, ENSG00000196826, ENSG00000196951, ENSG00000197099, ENSG00000197182, ENSG00000197214, ENSG00000197536, ENSG00000197582,
ENSG00000197692, ENSG00000197744, ENSG00000197794, ENSG00000197912, ENSG00000197943, ENSG00000198106, ENSG00000198134, ENSG00000198211, ENSG00000198454, ENSG00000198526, ENSG00000198658, ENSG00000198788, ENSG00000198857, ENSG00000198923, ENSG00000198948, ENSG00000199691, ENSG00000199831, ENSG00000199883, ENSG00000199906, ENSG00000200084, ENSG00000200243, ENSG00000200304, ENSG00000200475, ENSG00000200488, ENSG00000200783,
ENSG00000200867, ENSG00000201078, ENSG00000201308, ENSG00000201428, ENSG00000201533, ENSG00000201581, ENSG00000201583, ENSG00000201628, ENSG00000201931, ENSG00000202093, ENSG00000202187, ENSG00000202344, ENSG00000202360, ENSG00000202415, ENSG00000203307, ENSG00000203321, ENSG00000203362, ENSG00000203363, ENSG00000203395, ENSG00000203397, ENSG00000203414, ENSG00000203435, ENSG00000203441, ENSG00000203497, ENSG00000203546,
ENSG00000203616, ENSG00000203647, ENSG00000203706, ENSG00000203709, ENSG00000203761, ENSG00000203804, ENSG00000203855, ENSG00000204003, ENSG00000204011, ENSG00000204031, ENSG00000204055, ENSG00000204060, ENSG00000204121, ENSG00000204183, ENSG00000204188, ENSG00000204352, ENSG00000204365, ENSG00000204399, ENSG00000204403, ENSG00000204429, ENSG00000204434, ENSG00000204528, ENSG00000204529, ENSG00000204584, ENSG00000204637,
ENSG00000204685, ENSG00000204709, ENSG00000204787, ENSG00000204791, ENSG00000204860, ENSG00000204872, ENSG00000204894, ENSG00000205018, ENSG00000205056, ENSG00000205360, ENSG00000205361, ENSG00000205414, ENSG00000205424, ENSG00000205433, ENSG00000205464, ENSG00000205488, ENSG00000205534, ENSG00000205579, ENSG00000205622, ENSG00000205625, ENSG00000205682, ENSG00000205716, ENSG00000205794, ENSG00000205971, ENSG00000206090,
ENSG00000206120, ENSG00000206144, ENSG00000206145, ENSG00000206168, ENSG00000206417, ENSG00000206549, ENSG00000206828, ENSG00000211674, ENSG00000211676, ENSG00000211678, ENSG00000211682, ENSG00000211683, ENSG00000211808, ENSG00000211829, ENSG00000212051, ENSG00000212127, ENSG00000212541, ENSG00000212555, ENSG00000212769, ENSG00000212789, ENSG00000212961, ENSG00000212978, ENSG00000213003, ENSG00000213016, ENSG00000213018,
ENSG00000213025, ENSG00000213026, ENSG00000213028, ENSG00000213036, ENSG00000213050, ENSG00000213060, ENSG00000213061, ENSG00000213069, ENSG00000213073, ENSG00000213076, ENSG00000213078, ENSG00000213080, ENSG00000213082, ENSG00000213087, ENSG00000213104, ENSG00000213108, ENSG00000213120, ENSG00000213126, ENSG00000213133, ENSG00000213148, ENSG00000213149, ENSG00000213153, ENSG00000213157, ENSG00000213160, ENSG00000213170,
ENSG00000213172, ENSG00000213174, ENSG00000213177, ENSG00000213184, ENSG00000213189, ENSG00000213197, ENSG00000213201, ENSG00000213204, ENSG00000213205, ENSG00000213209, ENSG00000213210, ENSG00000213212, ENSG00000213228, ENSG00000213232, ENSG00000213234, ENSG00000213236, ENSG00000213237, ENSG00000213247, ENSG00000213279, ENSG00000213297, ENSG00000213300, ENSG00000213328, ENSG00000213331, ENSG00000213332, ENSG00000213344,
ENSG00000213362, ENSG00000213376, ENSG00000213383, ENSG00000213386, ENSG00000213430, ENSG00000213433, ENSG00000213434, ENSG00000213438, ENSG00000213440, ENSG00000213443, ENSG00000213453, ENSG00000213509, ENSG00000213522, ENSG00000213530, ENSG00000213539, ENSG00000213540, ENSG00000213560, ENSG00000213569, ENSG00000213590, ENSG00000213594, ENSG00000213601, ENSG00000213604, ENSG00000213606, ENSG00000213608, ENSG00000213612,
ENSG00000213630, ENSG00000213642, ENSG00000213644, ENSG00000213645, ENSG00000213650, ENSG00000213673, ENSG00000213697, ENSG00000213701, ENSG00000213707, ENSG00000213711, ENSG00000213713, ENSG00000213730, ENSG00000213761, ENSG00000213763, ENSG00000213770, ENSG00000213783, ENSG00000213785, ENSG00000213786, ENSG00000213790, ENSG00000213830, ENSG00000213866, ENSG00000213877, ENSG00000213885, ENSG00000213888, ENSG00000213904,
ENSG00000213926, ENSG00000213946, ENSG00000213956, ENSG00000213964, ENSG00000213981, ENSG00000213999, ENSG00000214018, ENSG00000214041, ENSG00000214045, ENSG00000214077, ENSG00000214106, ENSG00000214111, ENSG00000214121, ENSG00000214132, ENSG00000214141, ENSG00000214144, ENSG00000214145, ENSG00000214161, ENSG00000214189, ENSG00000214190, ENSG00000214200, ENSG00000214210, ENSG00000214222, ENSG00000214244, ENSG00000214264,
ENSG00000214265, ENSG00000214266, ENSG00000214269, ENSG00000214273, ENSG00000214283, ENSG00000214289, ENSG00000214301, ENSG00000214330, ENSG00000214347, ENSG00000214369, ENSG00000214433, ENSG00000214439, ENSG00000214455, ENSG00000214525, ENSG00000214533, ENSG00000214534, ENSG00000214546, ENSG00000214559, ENSG00000214593, ENSG00000214646, ENSG00000214659, ENSG00000214743, ENSG00000214759, ENSG00000214772, ENSG00000214796,
ENSG00000214812, ENSG00000214815, ENSG00000214820, ENSG00000214825, ENSG00000214826, ENSG00000214832, ENSG00000214867, ENSG00000214875, ENSG00000214888, ENSG00000214890, ENSG00000214900, ENSG00000214973, ENSG00000214975, ENSG00000214999, ENSG00000215004, ENSG00000215023, ENSG00000215034, ENSG00000215067, ENSG00000215105, ENSG00000215117, ENSG00000215146, ENSG00000215154, ENSG00000215156, ENSG00000215158, ENSG00000215165,
ENSG00000215177, ENSG00000215184, ENSG00000215199, ENSG00000215237, ENSG00000215270, ENSG00000215284, ENSG00000215288, ENSG00000215296, ENSG00000215311, ENSG00000215317, ENSG00000215326, ENSG00000215349, ENSG00000215353, ENSG00000215367, ENSG00000215368, ENSG00000215380, ENSG00000215399, ENSG00000215440, ENSG00000215447, ENSG00000215448, ENSG00000215452, ENSG00000215464, ENSG00000215477, ENSG00000215478, ENSG00000215483,
ENSG00000215486, ENSG00000215492, ENSG00000215493, ENSG00000215512, ENSG00000215546, ENSG00000215571, ENSG00000215572, ENSG00000215586, ENSG00000215589, ENSG00000215720, ENSG00000215734, ENSG00000215765, ENSG00000215785, ENSG00000215790, ENSG00000215802, ENSG00000215811, ENSG00000215838, ENSG00000215840, ENSG00000215871, ENSG00000215873, ENSG00000215878, ENSG00000215905, ENSG00000215909, ENSG00000216307, ENSG00000216316,
ENSG00000216331, ENSG00000216352, ENSG00000216364, ENSG00000216378, ENSG00000216519, ENSG00000216523, ENSG00000216560, ENSG00000216621, ENSG00000216657, ENSG00000216676, ENSG00000216687, ENSG00000216723, ENSG00000216775, ENSG00000216802, ENSG00000216966, ENSG00000217094, ENSG00000217159, ENSG00000217178, ENSG00000217195, ENSG00000217314, ENSG00000217372, ENSG00000217408, ENSG00000217416, ENSG00000217447, ENSG00000217488,
ENSG00000217495, ENSG00000217539, ENSG00000217624, ENSG00000217643, ENSG00000217686, ENSG00000217746, ENSG00000217769, ENSG00000217783, ENSG00000217786, ENSG00000217801, ENSG00000217805, ENSG00000217825, ENSG00000217862, ENSG00000217950, ENSG00000218018, ENSG00000218027, ENSG00000218048, ENSG00000218073, ENSG00000218175, ENSG00000218180, ENSG00000218198, ENSG00000218226, ENSG00000218300, ENSG00000218313, ENSG00000218350,
ENSG00000218418, ENSG00000218428, ENSG00000218502, ENSG00000218582, ENSG00000218586, ENSG00000218596, ENSG00000218617, ENSG00000218672, ENSG00000218676, ENSG00000218748, ENSG00000218757, ENSG00000218868, ENSG00000218890, ENSG00000218976, ENSG00000218980, ENSG00000219027, ENSG00000219039, ENSG00000219088, ENSG00000219149, ENSG00000219159, ENSG00000219201, ENSG00000219284, ENSG00000219294, ENSG00000219329, ENSG00000219392,
ENSG00000219433, ENSG00000219487, ENSG00000219507, ENSG00000219565, ENSG00000219608, ENSG00000219666, ENSG00000219681, ENSG00000219682, ENSG00000219703, ENSG00000219784, ENSG00000219797, ENSG00000219806, ENSG00000219891, ENSG00000219926, ENSG00000219928, ENSG00000219930, ENSG00000219986, ENSG00000219993, ENSG00000220030, ENSG00000220131, ENSG00000220139, ENSG00000220204, ENSG00000220240, ENSG00000220256, ENSG00000220267,
ENSG00000220347, ENSG00000220370, ENSG00000220378, ENSG00000220412, ENSG00000220446, ENSG00000220483, ENSG00000220506, ENSG00000220540, ENSG00000220583, ENSG00000220666, ENSG00000220734, ENSG00000220745, ENSG00000220758, ENSG00000220804, ENSG00000220831, ENSG00000220871, ENSG00000220884, ENSG00000220908, ENSG00000220913, ENSG00000221031, ENSG00000221711, ENSG00000221857, ENSG00000221879, ENSG00000221930, ENSG00000221961,
ENSG00000221990, ENSG00000222439, ENSG00000222448, ENSG00000222460, ENSG00000222496, ENSG00000223006, ENSG00000223012, ENSG00000223039, ENSG00000223117, ENSG00000223282, ENSG00000223349, ENSG00000223377, ENSG00000223396, ENSG00000223398, ENSG00000223401, ENSG00000223403, ENSG00000223427, ENSG00000223428, ENSG00000223436, ENSG00000223452, ENSG00000223458, ENSG00000223473, ENSG00000223475, ENSG00000223476, ENSG00000223478,
ENSG00000223485, ENSG00000223488, ENSG00000223495, ENSG00000223508, ENSG00000223509, ENSG00000223511, ENSG00000223519, ENSG00000223528, ENSG00000223539, ENSG00000223546, ENSG00000223559, ENSG00000223562, ENSG00000223595, ENSG00000223599, ENSG00000223615, ENSG00000223617, ENSG00000223624, ENSG00000223635, ENSG00000223650, ENSG00000223653, ENSG00000223657, ENSG00000223669, ENSG00000223688, ENSG00000223716, ENSG00000223721,
ENSG00000223723, ENSG00000223725, ENSG00000223734, ENSG00000223741, ENSG00000223745, ENSG00000223746, ENSG00000223749, ENSG00000223768, ENSG00000223774, ENSG00000223782, ENSG00000223787, ENSG00000223791, ENSG00000223797, ENSG00000223799, ENSG00000223803, ENSG00000223804, ENSG00000223813, ENSG00000223815, ENSG00000223831, ENSG00000223843, ENSG00000223847, ENSG00000223866, ENSG00000223869, ENSG00000223873, ENSG00000223896,
ENSG00000223897, ENSG00000223910, ENSG00000223920, ENSG00000223928, ENSG00000223935, ENSG00000223951, ENSG00000223965, ENSG00000223968, ENSG00000223976, ENSG00000223984, ENSG00000223986, ENSG00000224001, ENSG00000224027, ENSG00000224031, ENSG00000224032, ENSG00000224040, ENSG00000224043, ENSG00000224060, ENSG00000224063, ENSG00000224066, ENSG00000224067, ENSG00000224078, ENSG00000224079, ENSG00000224080, ENSG00000224086,
ENSG00000224093, ENSG00000224097, ENSG00000224110, ENSG00000224128, ENSG00000224136, ENSG00000224149, ENSG00000224157, ENSG00000224160, ENSG00000224162, ENSG00000224167, ENSG00000224172, ENSG00000224187, ENSG00000224195, ENSG00000224220, ENSG00000224237, ENSG00000224238, ENSG00000224252, ENSG00000224260, ENSG00000224263, ENSG00000224273, ENSG00000224277, ENSG00000224307, ENSG00000224311, ENSG00000224318, ENSG00000224321,
ENSG00000224324, ENSG00000224334, ENSG00000224337, ENSG00000224341, ENSG00000224344, ENSG00000224358, ENSG00000224361, ENSG00000224366, ENSG00000224367, ENSG00000224372, ENSG00000224388, ENSG00000224407, ENSG00000224411, ENSG00000224415, ENSG00000224418, ENSG00000224427, ENSG00000224430, ENSG00000224436, ENSG00000224441, ENSG00000224447, ENSG00000224448, ENSG00000224458, ENSG00000224465, ENSG00000224466, ENSG00000224467,
ENSG00000224479, ENSG00000224486, ENSG00000224490, ENSG00000224505, ENSG00000224535, ENSG00000224540, ENSG00000224555, ENSG00000224563, ENSG00000224565, ENSG00000224579, ENSG00000224584, ENSG00000224585, ENSG00000224604, ENSG00000224607, ENSG00000224614, ENSG00000224616, ENSG00000224620, ENSG00000224629, ENSG00000224637, ENSG00000224647, ENSG00000224653, ENSG00000224669, ENSG00000224670, ENSG00000224671, ENSG00000224677,
ENSG00000224679, ENSG00000224680, ENSG00000224685, ENSG00000224689, ENSG00000224713, ENSG00000224723, ENSG00000224727, ENSG00000224728, ENSG00000224732, ENSG00000224751, ENSG00000224758, ENSG00000224760, ENSG00000224761, ENSG00000224764, ENSG00000224769, ENSG00000224786, ENSG00000224806, ENSG00000224807, ENSG00000224808, ENSG00000224816, ENSG00000224825, ENSG00000224829, ENSG00000224856, ENSG00000224861, ENSG00000224864,
ENSG00000224886, ENSG00000224887, ENSG00000224888, ENSG00000224896, ENSG00000224897, ENSG00000224911, ENSG00000224916, ENSG00000224920, ENSG00000224933, ENSG00000224943, ENSG00000224948, ENSG00000224963, ENSG00000224968, ENSG00000224987, ENSG00000224988, ENSG00000225008, ENSG00000225014, ENSG00000225026, ENSG00000225027, ENSG00000225028, ENSG00000225039, ENSG00000225053, ENSG00000225063, ENSG00000225067, ENSG00000225076,
ENSG00000225098, ENSG00000225099, ENSG00000225122, ENSG00000225126, ENSG00000225138, ENSG00000225142, ENSG00000225155, ENSG00000225156, ENSG00000225169, ENSG00000225173, ENSG00000225193, ENSG00000225194, ENSG00000225205, ENSG00000225216, ENSG00000225234, ENSG00000225253, ENSG00000225259, ENSG00000225263, ENSG00000225264, ENSG00000225275, ENSG00000225282, ENSG00000225293, ENSG00000225302, ENSG00000225331, ENSG00000225333,
ENSG00000225336, ENSG00000225355, ENSG00000225360, ENSG00000225365, ENSG00000225371, ENSG00000225386, ENSG00000225392, ENSG00000225398, ENSG00000225401, ENSG00000225402, ENSG00000225407, ENSG00000225413, ENSG00000225416, ENSG00000225422, ENSG00000225427, ENSG00000225442, ENSG00000225446, ENSG00000225455, ENSG00000225478, ENSG00000225496, ENSG00000225506, ENSG00000225507, ENSG00000225510, ENSG00000225511, ENSG00000225513,
ENSG00000225521, ENSG00000225530, ENSG00000225531, ENSG00000225558, ENSG00000225561, ENSG00000225579, ENSG00000225580, ENSG00000225585, ENSG00000225603, ENSG00000225632, ENSG00000225638, ENSG00000225639, ENSG00000225640, ENSG00000225642, ENSG00000225650, ENSG00000225652, ENSG00000225665, ENSG00000225671, ENSG00000225673, ENSG00000225675, ENSG00000225690, ENSG00000225712, ENSG00000225719, ENSG00000225720, ENSG00000225727,
ENSG00000225741, ENSG00000225742, ENSG00000225745, ENSG00000225746, ENSG00000225760, ENSG00000225762, ENSG00000225770, ENSG00000225774, ENSG00000225779, ENSG00000225797, ENSG00000225806, ENSG00000225807, ENSG00000225808, ENSG00000225813, ENSG00000225816, ENSG00000225827, ENSG00000225850, ENSG00000225851, ENSG00000225857, ENSG00000225864, ENSG00000225870, ENSG00000225871, ENSG00000225880, ENSG00000225885, ENSG00000225898,
ENSG00000225905, ENSG00000225914, ENSG00000225918, ENSG00000225920, ENSG00000225928, ENSG00000225931, ENSG00000225938, ENSG00000225940, ENSG00000225969, ENSG00000225975, ENSG00000225978, ENSG00000225979, ENSG00000225981, ENSG00000225992, ENSG00000226005, ENSG00000226020, ENSG00000226024, ENSG00000226025, ENSG00000226028, ENSG00000226030, ENSG00000226036, ENSG00000226040, ENSG00000226045, ENSG00000226048, ENSG00000226054,
ENSG00000226067, ENSG00000226068, ENSG00000226072, ENSG00000226074, ENSG00000226085, ENSG00000226098, ENSG00000226121, ENSG00000226131, ENSG00000226133, ENSG00000226141, ENSG00000226142, ENSG00000226149, ENSG00000226158, ENSG00000226166, ENSG00000226191, ENSG00000226200, ENSG00000226209, ENSG00000226211, ENSG00000226212, ENSG00000226213, ENSG00000226220, ENSG00000226226, ENSG00000226233, ENSG00000226239, ENSG00000226242,
ENSG00000226243, ENSG00000226253, ENSG00000226261, ENSG00000226268, ENSG00000226314, ENSG00000226330, ENSG00000226352, ENSG00000226355, ENSG00000226356, ENSG00000226366, ENSG00000226386, ENSG00000226389, ENSG00000226394, ENSG00000226400, ENSG00000226405, ENSG00000226415, ENSG00000226419, ENSG00000226420, ENSG00000226425, ENSG00000226432, ENSG00000226435, ENSG00000226440, ENSG00000226445, ENSG00000226465, ENSG00000226468,
ENSG00000226472, ENSG00000226477, ENSG00000226486, ENSG00000226500, ENSG00000226507, ENSG00000226510, ENSG00000226520, ENSG00000226535, ENSG00000226543, ENSG00000226549, ENSG00000226554, ENSG00000226557, ENSG00000226558, ENSG00000226564, ENSG00000226570, ENSG00000226577, ENSG00000226580, ENSG00000226592, ENSG00000226604, ENSG00000226608, ENSG00000226632, ENSG00000226641, ENSG00000226644, ENSG00000226652, ENSG00000226658,
ENSG00000226659, ENSG00000226664, ENSG00000226666, ENSG00000226668, ENSG00000226683, ENSG00000226693, ENSG00000226695, ENSG00000226702, ENSG00000226745, ENSG00000226747, ENSG00000226756, ENSG00000226767, ENSG00000226773, ENSG00000226781, ENSG00000226790, ENSG00000226801, ENSG00000226803, ENSG00000226808, ENSG00000226819, ENSG00000226822, ENSG00000226840, ENSG00000226853, ENSG00000226856, ENSG00000226863, ENSG00000226864,
ENSG00000226875, ENSG00000226878, ENSG00000226881, ENSG00000226886, ENSG00000226900, ENSG00000226912, ENSG00000226933, ENSG00000226942, ENSG00000226944, ENSG00000226949, ENSG00000226952, ENSG00000226954, ENSG00000226964, ENSG00000226967, ENSG00000226968, ENSG00000226973, ENSG00000226977, ENSG00000226981, ENSG00000226986, ENSG00000226987, ENSG00000226999, ENSG00000227001, ENSG00000227004, ENSG00000227008, ENSG00000227014

Factor: RUNX1 (RUNX family transcription factor 1)
